# Absent keratohyalin granules

Organism: Homo sapiens
Source: Human Phenotype Ontology gene annotations

Lack of keratohyalin granules, which are normally present in the stratum granulosum of the epidermal layer of the skin.

Genes with this phenotype in their diseases (1):
- FLG (filaggrin): autosomal dominant ichthyosis vulgaris (OMIM:146700, 1/1)

Identifier: HP:0033807
Parent terms: is a Abnormal epidermis stratum granulosum morphology
